# female reproductive system disease

Organism: Rattus norvegicus
Source: Rat Genome Database disease ontology annotations
Further genes annotated only to more specific terms: 13573
Evidence codes: ISO sequence orthology; ISS sequence or structural similarity

A reproductive system disease that impairs the ability to reproduce and is located in the uterus, vagina, cervix, ovaries or fallopian tubes.

Genes annotated directly (2):
- Defb24 (defensin beta 24): ISS from MouseDO
- Smad2 (SMAD family member 2): ISO PMID:16141389

Identifier: DOID:229
Synonyms: Female Genital Disease; Female Genital Diseases; Gynecologic Disease; Gynecologic Diseases
Parent terms: is a reproductive system disease; is a Female Urogenital Diseases
Child terms with annotated genes: ectopic pregnancy (1); oocyte/zygote/embryo maturation arrest (24); preterm premature rupture of the membranes (4); vaginal disease (35); prolapse of female genital organ (307); amenorrhea (67); fallopian tube disease (6); vulvar disease (28); endometriosis (8201); uterine disease (10853); infertility (415); premenstrual tension (1); Adnexal Diseases (11410); Sexually Transmitted Diseases (233); Female Genital Neoplasms (13314)
